Organism: Homo sapiens
Source: ChEA3 tissue library, urinary
Content: genes co-expressed with the factor in samples of this tissue

Co-expressed genes (300):
MBD5, TBCK, BLTP1, CHD9, TET2, ZNF292, INO80D, BRD10, USP34, RP11-454F8.2, ATAD2B, NOTCH2NLA, TSHZ2, KMT2C, TIGD1, ASH1L, LPP, USF3, ARID2, ZNF141, POU5F2, NPAP1, AKAP9, RP11-1023L17.1, BPTF,
RP11-453N18.1, ARID1B, ZNF280D, SOS1, ZNF493, RP11-124L9.2, MAPK10, NAALADL2, NFAT5, NAIP, RUFY2, AAK1, FRYL, WDFY3, SCAF11, AC024560.3, MAML3, SETD2, REV1, GGNBP1, BOD1L1, VPS13D, PFN1P2, RABGAP1L, ZNF439,
ZNF571, NBEAL1, TNRC6B, BMPR2, RC3H1, INSYN2A, KRABD5, VPS13B, TRIP11, NKTR, EFHC1, AP000769.1, ZNF91, INTU, CFAP44, RAB11FIP1P1, RP11-274B21.1, EML6, DDHD1, REL, CLOCK, AC026348.1, SZT2, SESTD1, ZDHHC15,
CHD2, ZBED6, NF1, LHFPL5, OMG, PATJ, ZNF441, GCSAML, RP11-162G10.1, SCAPER, TOGARAM1, EVI5, ZNF808, KANSL1L, ELK4, LRRN3, ADGB, FOXP1, BIRC6, ZNF37A, ZBTB37, RP11-1264N5.1, CTD-2554C21.2, HLA-DQA1, KMT2E,
FRK, RP1-37M3.8, MLH3, ZNF708, EFCAB5, TULP4, CACNA1D, VPS13C, POC1B, ZNF611, SMG1, CMYA5, RP11-393I2.2, MRTFB, MCTP2, RCOR3, ADAM32, HMBOX1, FNTA, SPG11, FER, SPATA17, SDCCAG8, SMG1P1, ZNF407,
ALPK1, LRRTM2, ZNF562, USP15, RP11-420A21.1, B4GALNT2, FSIP2, MAP3K2, CYP3A5, AC009060.1, DIP2C-AS1, ITSN2, ZNF160, ZNF717, CCSER1, DDX3P1, ZNF662, RALGAPA1, ZNF480, TECRL, MKLN1, GDAP2, CLHC1, ZNF846, ZNF836,
FAM228B, PBX1, SPATA6L, RP11-484L7.1, RP11-176H8.1, QTMAN, GOLGB1, PARP8, SPATA31G1, ATRX, TSGA10, ABCA9, GCC2, MTCO3P11, CENPC, CFLAR, ZMYM2, CCDC30, KLHL24, NIPBL, PRDM2, CEP162, KATNBL1, MON2, HERC1,
ATP9B, NOPCHAP1, ZNF33A, VPS8, ZKSCAN1, OR7A19P, CCNT2, ARAP2, ZNF528, ZNF44, ARHGAP15, EFCAB3, COX5BP3, ROCK2, HSPBAP1, PIK3C3, AMN1, NEMF, AHI1, TRIM13, EPC1, SIDT1, GSTO2, PGBD2, RP11-15J10.8,
NCOA1, SNX13, ATF7IP, TRIM4, TFPI, LONP2, ANKRD12, RBM5, NXNL2, SENP7, AC006461.2, INTS6, ZFP14, ZNF654, CHRM5, RP11-484L7.2, PEAK1, FRY, AC000367.1, RP11-332O19.2, CHD6, ZNF660, RSRP1, CCDC83, AGO4,
ZDHHC21, RPL7L1P10, SPDYE10, PDE4D, SHOC1, PCF11, REV3L, RP1-76C18.1, INPP4B, DTWD1, RP11-705C15.2, SPDYE16, RP11-848G14.5, PGAP1, SCYL3, HYCC2, MARK2P4, PUS7L, CC2D2A, ZNF43, RP11-255H23.2, REST, NPHP3, MLLT10, SPTLC3,
SYTL2, RP11-9J18.1, FAM47E, PCM1, ERVW-1, ABRA, LRBA, ZFC3H1, MINDY2, UBN2, CYP20A1, RP11-646I6.3, ARMCX4, SLC68A2P, PIAS2, ZNF586, ATOSA, GOLGA4, DGKH, CCDC171, RP5-1021I20.4, CDIN1, DDX18P5, RP11-22B10.3, RP11-539G18.1,
PCDHGA8, ZNF471, DIS3L2, CLASP2, ARID4A, NBPF9, NCOR1, BCAS3, LNPEP, MLANA, DDX18P1, SKIL, ADAM28, RP11-351O1.4, NAPG, KIAA1328, PLEKHA5, KYNU, ZNF780B, LCOR, MGA, ARID4B, RSF1, NPIPB4, POFUT3

Transcription factor: BAZ2B (bromodomain adjacent to zinc finger domain 2B)
